Organism: Homo sapiens
Source: miEAA, miRTarBase mature

microRNAs (20):
hsa-miR-3126-5p, hsa-miR-6834-5p, hsa-miR-4300, hsa-miR-6726-5p, hsa-miR-920, hsa-miR-4455, hsa-miR-6130, hsa-miR-6133, hsa-miR-6129, hsa-miR-4316, hsa-miR-6752-5p, hsa-miR-4510, hsa-miR-7110-5p, hsa-miR-6875-5p, hsa-miR-6747-5p, hsa-miR-6127, hsa-miR-5591-5p, hsa-miR-6842-5p, hsa-miR-1294, hsa-miR-6732-5p

microRNA set: IL2RB
